Valstar TTD 00011761
Homo sapiens, Enrichr library DSigDB

Set type: genes related to a drug: targets, kinase assay hits, perturbation signatures and literature links
Resource: http://tanlab.ucdenver.edu/DSigDB/DSigDBv1.0/

Genes (14):
- PRMT1 (protein arginine methyltransferase 1)
- IDH1 (isocitrate dehydrogenase (NADP(+)) 1)
- TOP2B (DNA topoisomerase II beta)
- NCOA3 (nuclear receptor coactivator 3)
- SENP1 (SUMO specific peptidase 1)
- CHRM5 (cholinergic receptor muscarinic 5)
- TDP1 (tyrosyl-DNA phosphodiesterase 1)
- TOP2A (DNA topoisomerase II alpha)
- AR (androgen receptor)
- MITF (melanocyte inducing transcription factor)
- NFE2L2 (NFE2 like bZIP transcription factor 2)
- WRN (WRN RecQ like helicase)
- NR3C1 (nuclear receptor subfamily 3 group C member 1)
- SENP8 (SUMO peptidase family member, NEDD8 specific)
